Organism: Rattus norvegicus
Source: Gene Ontology annotations
Aspect: biological process
Evidence codes: IDA direct assay; IEA electronic annotation; IMP mutant phenotype; ISO sequence orthology

Genes annotated directly (9):
- Ptprz1 (protein tyrosine phosphatase, receptor type Z1): involved in, IDA PMID:12821372
- Lrp1 (LDL receptor related protein 1): involved in, IMP PMID:20197276
- Coro2b (coronin 2B): acts upstream of or within, ISO
- Angpt2 (angiopoietin 2): acts upstream of or within, ISO
- Lgals1 (galectin 1): involved in, IDA PMID:1955484
- Men1 (menin 1): involved in, IMP PMID:15054094
- Ptpn1 (protein tyrosine phosphatase, non-receptor type 1): involved in, IMP PMID:10484424
- Mir183 (microRNA 183): acts upstream of, ISO
- Col1a1 (collagen type I alpha 1 chain): acts upstream of or within, ISO

Genes annotated directly: involved in, ISO (6):
Gcnt2, Mir503, Mir503-2, Plg, Rhoa, Wnt1

Genes annotated directly: involved in, IEA; ISO (5):
- Dmtn (dematin actin binding protein)
- Fzd4 (frizzled class receptor 4)
- Fzd7 (frizzled class receptor 7)
- Notch1 (notch receptor 1)
- Spock1 (sparc/osteonectin, cwcv and kazal like domains proteoglycan 1)

Further genes annotated to more specific terms (53):
Dusp22, Ap1ar, Thbs1, Acvrl1, Sema3e, Clasp2, Cdkn2a, Rasa1, Plet1, Rab40c, Enpp2, Arhgap6, Rcc2, Cask, Meltf, Gdpd2, Phldb2, Efna5, Acer2, Ajap1, Mmp14, Gbp1, Myoc, Muc4, Pten,
Postn, Nf1, Mir192, Mir92a1, Mmp12, Itgb1bp1, Capn2, Jag1, Rnf7, Kank1, Pik3r1, Src, Mir92a2, Hoxa7, Adam15, Serpine1, Fbln1, Fam107a, Spry4, Bcar1, Cul5, Apod, Nexmif, Actn4, Dlc1,
Coro1c, Tacstd2, Bcl6

GO term: negative regulation of cell-substrate adhesion
Any process that decreases the frequency, rate or extent of cell-substrate adhesion. Cell-substrate adhesion is the attachment of a cell to the underlying substrate via adhesion molecules.
Identifier: GO:0010812
Parent terms: is a negative regulation of cell adhesion; is a regulation of cell-substrate adhesion
Regulates: negatively regulates cell-substrate adhesion
Child terms with annotated genes: negative regulation of cell-matrix adhesion (45); negative regulation of substrate adhesion-dependent cell spreading (15)
